Organism: Rattus norvegicus
Source: Rat Genome Database disease ontology annotations
Evidence codes: ISO sequence orthology; ISS sequence or structural similarity

Genes annotated directly (1):
- Tbl1xr1 (TBL1X/Y related 1): ISO from CTD; ISO from OMIM; ISO from ClinVar PMID:16492805; 1 more

Disease: Pierpont syndrome
An autosomal dominant intellectual developmental disorder that is characterized by distinctive facial characteristics, especially when smiling, plantar fat pads, and other limb anomalies and that has material basis in heterozygous mutation in the TBL1XR1 gene on chromosome 3q26.
Identifier: DOID:0081362
Synonyms: Plantar lipomatosis-facial dysmorphism-developmental delay syndrome; Plantar lipomatosis, unusual facies, and developmental delay; Plantar lipomatosis-unusual facies-developmental delay syndrome; PRPTS
Parent terms: is a autosomal dominant intellectual developmental disorder; is a syndrome; is a lipomatosis; is a Facies; is a Developmental Disabilities
